Organism: Danio rerio
Source: Gene Ontology annotations
Aspect: biological process
Evidence codes: IEA electronic annotation

Genes annotated directly (3):
- abcg2c (ATP-binding cassette, sub-family G (WHITE), member 2c): involved in, IEA
- abcg2a (ATP-binding cassette, sub-family G (WHITE), member 2a): involved in, IEA
- abcg2d (ATP binding cassette subfamily G member 2 (JR blood group)): involved in, IEA

GO term: renal urate salt excretion
The elimination of urate salt or uric acid from peritubular capillaries (or surrounding hemolymph in invertebrates) into the renal tubules to be incorporated subsequently into the urine.
Identifier: GO:0097744
Parent terms: is a renal tubular secretion
